GO term: galactose metabolic process
Species: Pseudomonas aeruginosa PAO1
Database: Gene Ontology annotations
Description: The chemical reactions and pathways involving galactose, the aldohexose galacto-hexose. D-galactose is widely distributed in combined form in plants, animals and microorganisms as a constituent of oligo- and polysaccharides; it also occurs in galactolipids and as its glucoside in lactose and melibiose.
Identifier: GO:0006012
Synonyms: galactose metabolism
Parent terms: is a hexose metabolic process
Aspect: biological process
Evidence codes: IEA electronic annotation

Genes annotated directly (1):
- galE (UDP-glucose 4-epimerase): involved in, IEA
